Organism: Mus musculus
Source: Alliance of Genome Resources curated wild-type expression (part 1 of 3)
Aspect: anatomical structure
Further genes annotated only to more specific terms: 1064

Genes expressed here (1054):
- Rsrp1: (TS11, RT-PCR) PMID:9811942
- Exoc2: (TS09, RT-PCR); (TS11, RT-PCR)
- Folr2: (TS26, RNase protection) PMID:9973545
- Usp42: (TS25, northern) PMID:16904385
- Bbc3: (TS18, RT-PCR) PMID:30718289
- Kdr: (TS24, western) PMID:41015105; (TS10, RT-PCR) PMID:10529424; 15 more
- Sp1: (TS26, RT-PCR) PMID:21233130
- Grn: (TS09, immunohistochemistry) PMID:32945448; (TS22, western) PMID:32945448; 1 more
- Usp39: (TS11, RT-PCR) PMID:9811942
- Gzmg (granzyme G): (TS20, RT-PCR) PMID:19228596
- Nktr: (TS11, RT-PCR) PMID:9811942
- Nars2: (TS09, RT-PCR); (TS11, RT-PCR)
- Pdpk1: (TS15, RT-PCR) PMID:30718289; (TS23, western) PMID:26764350; 1 more
- Epas1: (TS18, RT-PCR) PMID:30718289; (TS18, immunohistochemistry) PMID:30718289
- Rbp1: (TS13, RNA in situ) PMID:1849812; (TS14, RNA in situ) PMID:1849812
- Mixl1: (TS10, immunohistochemistry) PMID:24632399
- Macf1 (microtubule-actin crosslinking factor 1): (TS23, RNA in situ) PMID:21267068
- Gnas: (TS26, RT-PCR) PMID:21233130; (TS18, RNA in situ) PMID:11118888
- Exoc4: (TS11, RT-PCR) PMID:9441674
- Ifitm3: (TS09, RNA in situ) PMID:14516695; (TS10, RNA in situ) PMID:14516695; 2 more
- Hmgb1: (TS11, RNA in situ) PMID:8180479
- Ccnd3 (cyclin D3): (TS17, RT-PCR) PMID:30301918
- Hspa5: (TS11, RT-PCR) PMID:9811942
- Nck2: (TS11, knock-in reporter) PMID:12808099
- Cyp17a1: (TS15, RT-PCR) PMID:18583422; (TS13, RT-PCR) PMID:18583422
- Cst3: (TS10, immunohistochemistry) PMID:20093401
- Gata4: (TS13, RNA in situ) PMID:9811571
- Mest: (TS20, northern) PMID:8884280; (TS20, RT-PCR) PMID:23085235; 5 more
- Mirg: (TS26, northern) PMID:20610486
- Aqp8: (TS26, RT-PCR) PMID:26847765; (TS24, western) PMID:29626438; 3 more
- Taf4b: (TS09, RNA in situ) PMID:27026076; (TS10, RNA in situ) PMID:27026076
- Senp2: (TS06, knock-in reporter) PMID:26142281
- Col4a5: (TS17, immunohistochemistry) PMID:14998921
- Prl5a1: (TS13, RNA in situ) PMID:18662396; (TS26, RNA in situ) PMID:18662396; 7 more
- Ric8a: (TS08, immunohistochemistry) PMID:21069829; (TS09, immunohistochemistry) PMID:21069829; 1 more
- Postn: (TS14, RNA in situ) PMID:11335131; (TS17, RNA in situ) PMID:11335131; 2 more
- Sod3 (superoxide dismutase 3, extracellular): (TS13, western) PMID:21156216; (TS13, RT-PCR) PMID:21156216; 22 more
- Ccr1: (TS20, RNase protection) PMID:10479460
- Lig3 (ligase III, DNA, ATP-dependent): (TS11, RT-PCR) PMID:9811942
- Zfp407: (TS09, RT-PCR); (TS11, RT-PCR)
- Ovol2: (TS15, RT-PCR) PMID:30718289
- Ccnd1: (TS11, immunohistochemistry) PMID:10500095
- Atrx: (TS10, RNA in situ) PMID:23362347; (TS10, immunohistochemistry) PMID:23362347
- Col6a2: (TS15, RNA in situ) PMID:12466855
- Bmal1: (TS19, RT-PCR) PMID:35149920; (TS18, RT-PCR) PMID:35149920; 1 more
- Mrpl40: (TS11, RT-PCR) PMID:32987154
- Dcn: (TS22, RT-PCR) PMID:20168089; (TS17, RT-PCR) PMID:20168089
- Tubgcp4: (TS11, RT-PCR); (TS09, RT-PCR)
- Bsg: (TS05, immunohistochemistry) PMID:9559645
- Ppih: (TS11, RT-PCR) PMID:9811942
- Tek: (TS15, RT-PCR) PMID:10207135
- Nsdhl: (TS11, immunohistochemistry) PMID:19631568
- Baiap2: (TS22, immunohistochemistry) PMID:28067313; (TS22, RT-PCR) PMID:28067313
- Rfesd (Rieske (Fe-S) domain containing): (TS14, immunohistochemistry) PMID:17049929
- Acvr2b: (TS08, RNA in situ) PMID:7821227; (TS13, RNA in situ) PMID:7821227; 1 more
- Esrrb: (TS15, RT-PCR) PMID:22987638; (TS11, immunohistochemistry) PMID:15003627; 4 more
- Mrpl48: (TS11, RT-PCR) PMID:32987154
- Saa1: (TS18, western) PMID:36211368; (TS22, western) PMID:36211368; 7 more
- Mmp9: (TS17, RT-PCR) PMID:30301918; (TS15, RT-PCR) PMID:16287860; 1 more
- Tet2 (tet methylcytosine dioxygenase 2): (TS26, RT-PCR) PMID:29108636; (TS17, RT-PCR) PMID:29108636; 1 more
- Polr2m: (TS11, RT-PCR) PMID:9811942
- Mrpl13: (TS11, RT-PCR) PMID:32987154
- Or52e19b: (TS13, immunohistochemistry) PMID:26116001
- Zic2: (TS10, immunohistochemistry) PMID:17490632; (TS11, immunohistochemistry) PMID:17490632; 1 more
- Atp1a1: (TS17, RNA in situ) PMID:8203495; (TS15, RNA in situ) PMID:8203495
- Ddx21: (TS11, RT-PCR) PMID:9811942
- Ndufv3: (TS15, RNA in situ) PMID:12466855
- Gfm1: (TS11, RT-PCR) PMID:9811942
- Krt8: (TS08, immunohistochemistry) PMID:11696557
- Spred3: (TS23, RNA in situ) PMID:21267068
- Taf4: (TS11, RNA in situ) PMID:27026076; (TS13, RNA in situ) PMID:27026076; 1 more
- Prl2c3: (TS19, northern) PMID:18662396; (TS13, northern) PMID:18662396; 11 more
- Kif4: (TS10, RNA in situ) PMID:23362347
- Rps6ka2 (ribosomal protein S6 kinase A2): (TS11, RT-PCR) PMID:9811942
- Mrps17: (TS11, RT-PCR) PMID:32987154
- Msx1: (TS16, RNA in situ) PMID:1353971; (TS12, RNA in situ) PMID:9142497; 3 more
- Zic3: (TS10, immunohistochemistry) PMID:17490632; (TS07, RNA in situ) PMID:15261827; 1 more
- Syna: (TS15, RT-PCR) PMID:30718289; (TS15, RT-PCR) PMID:21238448; 1 more
- Myc (Myc proto-oncogene, bHLH transcription factor): (TS23, western) PMID:26764350; (TS19, RT-PCR) PMID:35476669; 2 more
- Ska2: (TS11, RT-PCR); (TS09, RT-PCR)
- Clpp: (TS11, RT-PCR) PMID:9811942
- Txk: (TS23, RNA in situ) PMID:21267068
- Kdg4: (TS11, RT-PCR) PMID:32987154
- Lamc1: (TS11, immunohistochemistry) PMID:15895400
- Cfl1: (TS15, RT-PCR) PMID:30718289
- Tal1 (T cell acute lymphocytic leukemia 1): (TS15, RT-PCR) PMID:7830794; (TS15, RT-PCR) PMID:7624372; 2 more
- Tsc22d1: (TS09, RNA in situ) PMID:10473130
- Brca1 (breast cancer 1, early onset): (TS22, northern) PMID:8634697; (TS09, RNA in situ) PMID:8674108
- Vegfd: (TS11, RNA in situ) PMID:9622638
- Gzmd (granzyme D): (TS20, RT-PCR) PMID:19228596
- Pcdh12: (TS22, RNA in situ) PMID:18662396; (TS17, RT-PCR) PMID:30301918
- Ncoa4: (TS17, western) PMID:40468068
- Plac8: (TS11, northern) PMID:12758124
- Huwe1: (TS10, RNA in situ) PMID:23362347
- Acvr1: (TS12, immunohistochemistry) PMID:15531373; (TS11, immunohistochemistry) PMID:10704880; 1 more
- Mrps35: (TS11, RT-PCR) PMID:32987154
- Polr1f (RNA polymerase I subunit F): (TS11, RT-PCR) PMID:9811942
- Sdhaf2: (TS09, RT-PCR); (TS11, RT-PCR)
- Tpbpb: (TS25, northern) PMID:11829493; (TS19, northern) PMID:11829493; 4 more
- Mrpl46: (TS11, RT-PCR) PMID:32987154
- Ext1: (TS13, RNA in situ) PMID:10878610
- Elac2: (TS11, RT-PCR) PMID:9811942
- Ifrd2: (TS09, RNA in situ) PMID:9722946
- Extl1: (TS13, RNA in situ) PMID:10878610
- Cdkn1a: (TS18, RT-PCR) PMID:30718289
- Zcchc7: (TS11, RT-PCR) PMID:9811942
- Alox15: (TS24, western) PMID:36206855; (TS26, western) PMID:36206855; 1 more
- Ins2: (TS21, RT-PCR) PMID:7729600
- Prdm4: (TS11, RNA in situ) PMID:23918801
- Timp4: (TS21, RT-PCR) PMID:11988080; (TS19, RT-PCR) PMID:11988080; 1 more
- Apcdd1: (TS13, RNA in situ) PMID:15465500
- Tead3: (TS09, RNA in situ) PMID:9671946
- Mbnl3: (TS07, northern) PMID:12915312; (TS26, western) PMID:35476669; 4 more
- Saa4: (TS21, western) PMID:36211368; (TS25, western) PMID:36211368; 7 more
- Rpn1: (TS11, RT-PCR) PMID:9811942
- Tcf7l1: (TS09, RNA in situ) PMID:9488439
- Tssc4: (TS17, RT-PCR) PMID:17245608; (TS15, RT-PCR) PMID:21238448
- Nbn (nibrin): (TS15, RNA in situ) PMID:10915761
- Mrpl30: (TS11, RT-PCR) PMID:32987154
- Ccr5: (TS20, RNase protection) PMID:10479460
- Dlc1: (TS16, RNA in situ) PMID:15710412
- Mrps28: (TS11, RT-PCR) PMID:32987154
- Mrpl17: (TS11, RT-PCR) PMID:32987154
- Bmp1: (TS11, RNA in situ) PMID:10331975; (TS13, RNA in situ) PMID:10331975
- Aqp7: (TS26, RT-PCR) PMID:26847765
- Borcs6: (TS11, RT-PCR); (TS09, RT-PCR)
- Saa3: (TS18, western) PMID:36211368; (TS26, western) PMID:36211368; 7 more
- Trpv5: (TS26, RT-PCR) PMID:22407925; (TS26, immunohistochemistry) PMID:22407925
- Strn4: (TS23, RNA in situ) PMID:21267068
- Capn6: (TS19, RNA in situ) PMID:10559499
- Slc22a3: (TS23, northern) PMID:9933568; (TS25, northern) PMID:9933568; 6 more
- Dnajb6: (TS17, northern) PMID:10021343
- Plagl1 (pleiomorphic adenoma gene-like 1): (TS22, RT-PCR) PMID:20168089
- Ripk3: (TS17, immunohistochemistry) PMID:29950720
- Vegfa: (TS09, northern) PMID:16956626; (TS13, RNA in situ) PMID:8090202; 16 more
- Nr0b1: (TS09, immunohistochemistry) PMID:26206133
- Gpx3: (TS19, RT-PCR) PMID:21948268; (TS19, western) PMID:21948268; 18 more
- Vip: (TS16, RT-PCR) PMID:9927324; (TS08, RT-PCR) PMID:9927324; 3 more
- Pgap2: (TS11, knock-in reporter) PMID:31232685
- Esam: (TS21, RNA in situ) PMID:11279107; (TS17, RNA in situ) PMID:11279107
- Gcat: (TS21, western) PMID:29323231; (TS20, western) PMID:29323231; 1 more
- Rarg: (TS11, RNA in situ) PMID:9097025
- Rbbp4: (TS09, RT-PCR); (TS11, RT-PCR)
- Sulf2: (TS15, RNA in situ) PMID:17116694
- Mrpl36: (TS11, RT-PCR) PMID:32987154
- Hnf1b: (TS09, RT-PCR) PMID:15175265
- T: (TS11, immunohistochemistry) PMID:28389228; (TS11, RT-PCR) PMID:10529424; 1 more
- Tcp1 (t-complex protein 1): (TS20, RT-PCR) PMID:31329595
- Fst: (TS13, RNA in situ) PMID:7821227
- Id2: (TS15, RT-PCR) PMID:16287860
- Flcn: (TS09, RNA in situ) PMID:19850877; (TS07, RNA in situ) PMID:19850877; 1 more
- Ctsd: (TS15, immunohistochemistry) PMID:10633857; (TS15, RNA in situ) PMID:10633857
- Slc8a1: (TS26, RT-PCR) PMID:22407925; (TS26, western) PMID:22407925
- Cxadr: (TS06, immunohistochemistry) PMID:27226313
- Sall4: (TS07, RNA in situ) PMID:18781635; (TS07, knock-in reporter) PMID:18781635
- Pon2: (TS20, RT-PCR) PMID:23085235; (TS23, RT-PCR) PMID:23085235; 2 more
- Alk: (TS20, RNA in situ) PMID:16458083
- Bmp2: (TS13, RNA in situ) PMID:9187146; (TS11, RNA in situ) PMID:9501024
- Gjd2: (TS11, RNA in situ) PMID:11117498
- Amigo2: (TS23, RNA in situ) PMID:21267068
- Mapk9: (TS17, western) PMID:16135819
- Trit1: (TS11, RT-PCR); (TS09, RT-PCR)
- Trpv6: (TS26, immunohistochemistry) PMID:22407925; (TS26, RT-PCR) PMID:22407925; 2 more
- Mrps6: (TS11, RT-PCR) PMID:32987154
- Casp3: (TS17, immunohistochemistry) PMID:29950720
- Carmil3: (TS23, RNA in situ) PMID:21267068
- Plau: (TS10, RNA in situ) PMID:8179996; (TS13, RNA in situ) PMID:7743938; 3 more
- Plod3: (TS11, RNA in situ) PMID:16996725
- Il27: (TS06, RT-PCR) PMID:12646495; (TS08, RT-PCR) PMID:12646495
- Hjurp: (TS06, knock-in reporter) PMID:26142281
- Ccna2: (TS11, immunohistochemistry) PMID:10500095; (TS18, RT-PCR) PMID:30718289
- Epor: (TS08, immunohistochemistry); (TS11, immunohistochemistry)
- Hif1a: (TS18, RT-PCR) PMID:30718289
- Hnrnpu: (TS09, RNA in situ) PMID:14613977; (TS11, RNA in situ) PMID:14613977
- Igf2r: (TS20, RT-PCR) PMID:23085235; (TS22, RT-PCR) PMID:20168089; 6 more
- 4933427D14Rik (RIKEN cDNA 4933427D14 gene): (TS09, RT-PCR); (TS11, RT-PCR)
- Mrpl42: (TS11, RT-PCR) PMID:32987154
- Sucla2: (TS20, knock-in reporter) PMID:24271779
- Slc27a4: (TS26, RT-PCR) PMID:25122651; (TS23, RT-PCR) PMID:25122651
- S100g: (TS26, RT-PCR) PMID:22407925; (TS26, RT-PCR) PMID:23895994; 3 more
- Ccne2: (TS19, RT-PCR) PMID:19433082; (TS18, RT-PCR) PMID:30718289; 1 more
- D17Wsu164e: (TS11, RT-PCR) PMID:9811942
- Racgap1 (Rac GTPase-activating protein 1): (TS13, RNA in situ) PMID:11287179; (TS11, RNA in situ) PMID:11287179
- Mmp1a: (TS15, RT-PCR) PMID:22987638
- Nubp2: (TS11, RT-PCR) PMID:9811942
- Anpep: (TS06, northern) PMID:17360568; (TS08, northern) PMID:17360568; 4 more
- Mrpl35: (TS11, RT-PCR) PMID:32987154
- Itgb3: (TS23, RT-PCR) PMID:9916011; (TS11, RT-PCR) PMID:9916011
- Mapk8ip3: (TS11, RT-PCR) PMID:9811942
- Ppp1r9a (protein phosphatase 1, regulatory subunit 9A): (TS13, RT-PCR) PMID:16341224; (TS22, RT-PCR) PMID:20168089; 3 more
- Smad1: (TS09, knock-in reporter) PMID:12351174; (TS11, RNA in situ) PMID:16765933
- Gclc: (TS11, RT-PCR) PMID:9811942
- Ylpm1: (TS11, RT-PCR)
- Bmpr2: (TS13, RNA in situ) PMID:9303341; (TS11, RNA in situ) PMID:9303341; 1 more
- Aqp1: (TS24, western) PMID:29626438; (TS26, RT-PCR) PMID:26847765; 6 more
- Inhba (inhibin beta-A): (TS11, RNase protection) PMID:7600958
- Mapk8: (TS17, western) PMID:16135819
- Polr1d: (TS11, RT-PCR)
- Pcdh1: (TS20, RNA in situ) PMID:18729229; (TS16, RNA in situ) PMID:18729229; 1 more
- Aurka: (TS20, northern) PMID:9205101
- Mrps10: (TS11, RT-PCR) PMID:32987154
- Sars1: (TS11, RT-PCR); (TS09, RT-PCR)
- Traf3: (TS10, RNA in situ) PMID:8660894; (TS09, RNA in situ) PMID:8660894
- Slc2a2: (TS13, RNA in situ) PMID:1289053
- Mrpl23: (TS23, northern) PMID:9344651; (TS11, RT-PCR) PMID:32987154
- Lnpep: (TS26, immunohistochemistry) PMID:33252660
- Mir433: (TS24, RT-PCR) PMID:26138477
- Tpbg: (TS13, immunohistochemistry) PMID:15977177
- Prdx2 (peroxiredoxin 2): (TS12, northern) PMID:9714804; (TS10, northern) PMID:9714804; 2 more
- Tspan9: (TS23, RNA in situ) PMID:21267068
- Dsp: (TS08, immunohistochemistry) PMID:16086310
- Hnrnpdl: (TS11, RT-PCR) PMID:9811942
- Dact2: (TS09, northern) PMID:16881060; (TS08, northern) PMID:16881060; 1 more
- Ms4a3: (TS12, immunohistochemistry) PMID:15704002
- Lama1 (laminin, alpha 1): (TS11, immunohistochemistry) PMID:15895400; (TS11, RNA in situ) PMID:15895400
- Ctsm: (TS25, northern) PMID:11829493; (TS19, northern) PMID:11829493; 3 more
- Acta2: (TS22, western) PMID:32945448; (TS15, RT-PCR) PMID:30718289; 2 more
- Ceacam1: (TS15, RT-PCR) PMID:8896983; (TS11, RT-PCR) PMID:8896983
- Mrm3: (TS11, RT-PCR); (TS09, RT-PCR)
- Zranb1: (TS11, RT-PCR) PMID:9811942
- D3Wsu106e: (TS11, RT-PCR) PMID:9811942
- Esx1: (TS22, northern) PMID:9806555; (TS17, RNA in situ) PMID:10654595; 4 more
- Cpd: (TS25, RNA in situ) PMID:17177860; (TS25, RT-PCR) PMID:17177860; 1 more
- Mrpl44: (TS11, RT-PCR) PMID:32376682; (TS11, RT-PCR); 2 more
- Srm: (TS13, RT-PCR) PMID:18583422; (TS11, RT-PCR) PMID:18583422; 1 more
- Gpx4: (TS11, immunohistochemistry) PMID:12745070; (TS13, RNA in situ) PMID:16684775; 2 more
- Riok1 (RIO kinase 1): (TS11, RT-PCR); (TS09, RT-PCR)
- Mrpl1: (TS11, RT-PCR) PMID:32987154
- Gzmf: (TS20, RT-PCR) PMID:19228596
- Lin28a: (TS13, immunohistochemistry) PMID:14643679; (TS15, immunohistochemistry) PMID:14643679
- Abcf1: (TS11, RT-PCR) PMID:9811942
- Prdx5: (TS11, northern) PMID:10753630; (TS17, northern) PMID:10753630; 2 more
- Mrpl52: (TS11, RT-PCR) PMID:32987154
- Paox: (TS11, RT-PCR) PMID:18583422; (TS15, RT-PCR) PMID:18583422; 1 more
- Fabp4: (TS23, western) PMID:25122651; (TS23, RT-PCR) PMID:25122651; 4 more
- Tfdp1: (TS13, RNA in situ) PMID:9000141
- Nup85: (TS06, knock-in reporter) PMID:26142281
- Nck1: (TS11, knock-in reporter) PMID:12808099
- Ctsb: (TS15, RNase protection) PMID:10600178; (TS19, RNase protection) PMID:10600178; 5 more
- Mrpl32: (TS11, RT-PCR) PMID:32987154
- D7Wsu130e: (TS11, RT-PCR) PMID:9811942
- Mir465b-1: (TS11, RT-PCR) PMID:35677715
- mt-Co1: (TS25, western) PMID:24271779
- Mrps2: (TS11, RT-PCR) PMID:32987154
- Scara5: (TS17, western) PMID:40468068
- Etv4: (TS13, RNA in situ) PMID:11578874
- Cdk11b: (TS06, knock-in reporter) PMID:26142281
- Zfp42: (TS26, western) PMID:21233130; (TS26, RT-PCR) PMID:21233130
- Prep: (TS11, RT-PCR) PMID:9811942
- Synb: (TS14, RNA in situ) PMID:18448564; (TS15, RNA in situ) PMID:18448564; 2 more
- Tmprss2: (TS15, RNA in situ) PMID:12466855
- Cmklr1: (TS19, RNA in situ) PMID:9144535
- Pecam1: (TS11, immunohistochemistry) PMID:12736212; (TS24, western) PMID:41015105; 14 more
- Fgfr2: (TS11, immunohistochemistry) PMID:28389228; (TS10, RNA in situ) PMID:8393815; 6 more
- Plrg1: (TS25, northern) PMID:19307306
- Apod: (TS17, RNA in situ) PMID:11744388
- Yy1: (TS09, immunohistochemistry) PMID:22669107; (TS26, RT-PCR) PMID:21233130
- Ptch1: (TS12, RNA in situ) PMID:10842064
- S100a8: (TS26, RNA in situ) PMID:22016186; (TS19, RNA in situ) PMID:10438963; 2 more
- Nos3: (TS20, RT-PCR) PMID:10333363; (TS22, western) PMID:32945448; 4 more
- Arnt: (TS18, RT-PCR) PMID:30718289; (TS15, immunohistochemistry) PMID:9398442
- Hmox1: (TS17, western) PMID:40468068; (TS11, RT-PCR) PMID:9811942
- Klf6: (TS17, RNA in situ) PMID:11472850
- Gpx1: (TS26, RT-PCR) PMID:21323725; (TS20, RT-PCR) PMID:21323725; 10 more
- Srd5a3: (TS20, knock-in reporter) PMID:20637498; (TS17, knock-in reporter) PMID:20637498
- Mrps33: (TS11, RT-PCR) PMID:32987154
- Tgfb1 (transforming growth factor, beta 1): (TS25, northern) PMID:7980597; (TS13, RNA in situ) PMID:11124112; 9 more
- Mbd6 (methyl-CpG binding domain protein 6): (TS11, RT-PCR) PMID:9811942
- Mir503hg (Mir503, Mir351, and Mir322 host gene): (TS10, RNA in situ) PMID:31784461
- Mydgf: (TS11, RT-PCR) PMID:9811942
- Lta: (TS17, RT-PCR) PMID:12603600
- Erbb3: (TS23, RNA in situ) PMID:21267068
- Cripto: (TS11, RNA in situ) PMID:7881126
- Sgce: (TS15, RT-PCR) PMID:16341224; (TS15, RT-PCR) PMID:23085235; 5 more
- Orc6: (TS09, RT-PCR); (TS11, RT-PCR)
- Mrps5: (TS11, RT-PCR) PMID:32987154
- Prl4a1: (TS13, northern) PMID:18662396; (TS22, RNA in situ) PMID:18662396; 17 more
- Esrra: (TS15, RNA in situ) PMID:9271417
- Apoe: (TS13, RNA in situ) PMID:7671812
- Dicer1: (TS21, RT-PCR) PMID:11889553
- Suz12: (TS09, northern) PMID:19535498; (TS13, northern) PMID:19535498; 4 more
- Mrpl19: (TS11, RT-PCR) PMID:32987154
- Per1: (TS19, RT-PCR) PMID:35149920; (TS18, RT-PCR) PMID:35149920; 1 more
- Atp6ap2: (TS20, RT-PCR) PMID:25249154; (TS22, RT-PCR) PMID:25249154; 5 more
- Mrps25: (TS09, RT-PCR); (TS11, RT-PCR); 1 more
- Tie1: (TS15, RT-PCR) PMID:10207135
- Snapc2: (TS11, RT-PCR); (TS09, RT-PCR)
- Lmna: (TS20, immunohistochemistry) PMID:30718289
- Cdc50a (cell division cycle 50 P4-ATPase accessory subunit A): (TS11, RT-PCR) PMID:9811942
- Bhlhe40: (TS22, RT-PCR) PMID:28067313
- Tspyl2: (TS09, northern) PMID:12619135; (TS13, immunohistochemistry) PMID:12619135; 3 more
- Mgll: (TS21, RT-PCR) PMID:20837524; (TS19, RT-PCR) PMID:20837524
- D2Wsu85e: (TS11, RT-PCR) PMID:9811942
- Lrp4: (TS26, RT-PCR) PMID:30352686; (TS26, western) PMID:26847765
- Vegfc: (TS17, RT-PCR) PMID:27965054
- Mrps21: (TS11, RT-PCR) PMID:32987154
- Col18a1: (TS15, RNA in situ) PMID:12466855
- Ddx59: (TS09, RT-PCR); (TS11, RT-PCR)
- Ctla2a: (TS26, northern) PMID:11829493; (TS15, northern) PMID:11829493; 6 more
- Myadm: (TS11, RT-PCR) PMID:9811942
- Chil3: (TS09, immunohistochemistry) PMID:12101265
- Ferry3: (TS11, RT-PCR) PMID:9811942
- Cts3: (TS25, northern) PMID:11829493; (TS19, northern) PMID:11829493; 3 more
- Scarb1: (TS15, western) PMID:23221804
- Hgf: (TS11, RNA in situ) PMID:33455972
- Cav1: (TS22, RT-PCR) PMID:28067313
- Galnt1: (TS11, RNA in situ) PMID:11159923
- Wnt2: (TS15, RNA in situ) PMID:8951051; (TS15, RNA in situ) PMID:2693041; 4 more
- Snrpn: (TS26, RT-PCR) PMID:21233130
- Mbnl1: (TS07, northern) PMID:12915312; (TS06, northern) PMID:12915312; 1 more
- Zwint (ZW10 interactor): (TS11, RT-PCR); (TS09, RT-PCR)
- Araf: (TS24, northern) PMID:1690378
- Mrpl16: (TS11, RT-PCR) PMID:32987154
- Vps41: (TS09, RNA in situ) PMID:22698281; (TS07, immunohistochemistry) PMID:22698281; 2 more
- Ctcf: (TS11, immunohistochemistry) PMID:25918552; (TS26, RT-PCR) PMID:21233130; 1 more
- Dbt: (TS11, RT-PCR) PMID:9811942
- Mrps14: (TS11, RT-PCR) PMID:32987154
- Hoxa1: (TS11, RNA in situ) PMID:1693558
- Plekhg3: (TS06, knock-in reporter) PMID:26142281
- Hmgcll1: (TS06, knock-in reporter) PMID:26142281
- Cecr2: (TS07, RT-PCR) PMID:33354716; (TS15, RT-PCR) PMID:33354716
- Fgf4: (TS13, RT-PCR) PMID:9046041; (TS11, RT-PCR) PMID:9046041; 3 more
- Got2: (TS23, RT-PCR) PMID:25122651
- Pde9a: (TS15, RNA in situ) PMID:12466855
- Ido1: (TS21, RT-PCR) PMID:9712583; (TS17, RT-PCR) PMID:9712583
- Gatm: (TS09, northern) PMID:12671064; (TS06, northern) PMID:12671064; 1 more
- Lcat: (TS11, RT-PCR) PMID:9811942
- Hnf4a: (TS16, RNA in situ) PMID:7873404
- Stk11: (TS10, RNA in situ) PMID:10381580
- Cpz: (TS25, immunohistochemistry) PMID:11287206
- Crh (corticotropin releasing hormone): (TS23, western) PMID:34350170; (TS21, western) PMID:34350170; 1 more
- Sfmbt2: (TS20, northern) PMID:12466296; (TS24, northern) PMID:12466296; 7 more
- Sod1: (TS22, western) PMID:18716442; (TS21, western) PMID:18716442; 9 more
- Rian: (TS26, northern) PMID:20610486
- Snai1: (TS13, RNA in situ) PMID:1295727; (TS13, RNA in situ) PMID:9676199; 2 more
- Hcfc1: (TS26, RT-PCR) PMID:21233130
- Glrx: (TS11, RT-PCR) PMID:9811942
- Tinf2: (TS11, RT-PCR) PMID:9811942
- Dact3: (TS06, northern) PMID:16881060; (TS08, northern) PMID:16881060; 1 more
- Trpv1: (TS19, RT-PCR) PMID:20837524; (TS21, RT-PCR) PMID:20837524
- Nid1: (TS11, immunohistochemistry) PMID:15895400; (TS11, immunohistochemistry) PMID:12243745; 1 more
- Itfg1: (TS11, RT-PCR) PMID:9811942
- Actb: (TS11, RT-PCR) PMID:9811942
- Vwf: (TS13, northern) PMID:16956626; (TS11, northern) PMID:16956626; 1 more
- Mef2c: (TS15, RT-PCR) PMID:9778514; (TS13, RNA in situ) PMID:9778514; 2 more
- Hhex (hematopoietically expressed homeobox): (TS15, RNA in situ) PMID:9389666
- Crtap: (TS22, northern) PMID:10429950
- Bcl6: (TS18, RT-PCR) PMID:30718289
- Slc22a2: (TS23, RT-PCR) PMID:23085235; (TS25, RT-PCR) PMID:23085235; 3 more
- Dusp9: (TS11, RNA in situ) PMID:11988087; (TS10, RNA in situ) PMID:11988087; 1 more
- Prnp: (TS24, RNA in situ) PMID:1353438; (TS21, RNA in situ) PMID:1353438
- Bmp4: (TS07, RNA in situ) PMID:9876182; (TS13, RNA in situ) PMID:11124112; 3 more
- Ksr1: (TS09, immunohistochemistry) PMID:12133899
- Polr1a: (TS11, RT-PCR); (TS09, RT-PCR)
- Mrpl38: (TS11, RT-PCR) PMID:32987154
- Mrpl37: (TS11, RT-PCR) PMID:32987154
- Rhox5: (TS11, RNA in situ) PMID:8565836; (TS11, RNA in situ) PMID:10498685; 11 more

Structure: extraembryonic component
Identifier: EMAPA:16042
Parent terms: part of mouse; part of conceptus; part of egg cylinder
Child terms with annotated genes: trophectoderm (807); extraembryonic endoderm (349); extraembryonic component cavity (24); extraembryonic ectoderm (229); amniotic fold (21); yolk sac (883); allantois (265); amnion (170); chorion (182); extraembryonic vascular system (66); umbilical cord (105); extraembryonic mesoderm (145); extraembryonic mesenchyme (174); chorioallantoic placenta (118); extraembryonic primitive streak (1)
